peptidylamidoglycolate lyase activity
Sus scrofa, Gene Ontology annotations

Catalysis of the reaction: peptidylamidoglycolate = peptidyl amide + glyoxylate.

Identifier: GO:0004598
Parent terms: is a amidine-lyase activity; is a catalytic activity, acting on a protein
Aspect: molecular function
Evidence codes: IEA electronic annotation

Genes annotated directly (1):
- PAM (peptidylglycine alpha-amidating monooxygenase): enables, IEA
